Transcription factor: Mef2d (myocyte enhancer factor 2D)
Species: Mus musculus
Database: TFLink, small-scale evidence

Targets (2):
- Atm (ataxia telangiectasia mutated): inferred by curator [TRRUST]; PMID 24672010, 29087512
- Myh1 (myosin, heavy polypeptide 1, skeletal muscle, adult): inferred by curator [TRRUST]; PMID 17210568, 29087512
